Organism: Candidozyma auris
Source: Gene Ontology annotations
Aspect: biological process
Evidence codes: IEA electronic annotation

Genes annotated directly (1):
- B9J08_002341: acts upstream of or within, IEA

GO term: positive regulation of protein catabolic process in the vacuole
Any process that activates or increases the frequency, rate or extent of protein catabolic process in the vacuole.
Identifier: GO:1904352
Synonyms: up regulation of protein catabolic process in the vacuole; up-regulation of protein catabolic process in the vacuole; upregulation of protein catabolic process in the vacuole
Parent terms: is a positive regulation of protein catabolic process; is a regulation of protein catabolic process in the vacuole
Regulates: positively regulates protein catabolic process in the vacuole
